# lateral gonocoxite

Organism: Drosophila melanogaster
Source: FlyBase phenotype annotations (phenotypic class, or the anatomical structure affected)

Lateral part of the gonocoxite. It comprises a sclerotized pocket into which the female ovipositor inserts during copulation. It is connected with epandrium (epandrial ventral lobe and epandrial posterior lobe) via two pairs of muscle bundles (male genital muscles IV and male genital muscles V).

Genes whose perturbation gives this phenotype (3):
- cos (costa): cos<V1> PMID:27747421; cos<V5> PMID:27747421
- en (engrailed): en<αTub84B.PZ> PMID:9799432
- hh (hedgehog): hh<4> PMID:9799432; hh<lacZ> PMID:9799432

Identifier: FBbt:00004849
Synonyms: hypandrial process; lateral expansion of gonocoxite; lateral process of gonocoxite; outer process of gonocoxite; paramere
Parent terms: is a integumentary specialization; is a male-specific anatomical entity; part of gonocoxite
